Organism: Homo sapiens
Source: Enrichr library Rummagene signatures
Set type: gene sets mined from supplementary tables of open-access papers
Resource: https://rummagene.com/

Labelled down (11):
CMPK2, CYP2J2, CYP4A11, CYP4A22, CYP7A1, FMO2, GHR, MET, PCMTD1, SLC2A2, VPS29

Set: PMC4382932-13071 2015 715 MOESM3 ESM.xlsx-S8 GO Molecular Function down-Unnamed 6
Study: PMC4382932
